Gene set: Motion Sickness
Species: Homo sapiens
Database: Enrichr library GeDiPNet 2023
Set type: genes associated with a disease
Resource: http://gedipnet.bicnirrh.res.in/

Genes (21):
POU6F2, LINC02641, HOXB3, LRP1B, GPD2, MAP2K5, AUTS2, PDZRN4, HOXB-AS3, PRDM16, ST18, LINC01241, NLGN1, HOXD3, LINC01440, CELF2, LINC00924, LINC01243, LINC02607, SDK1, CPNE4
